TP53 network
Homo sapiens, Harmonizome dataset WikiPathways Pathways 2024

Link: https://www.wikipathways.org/pathways/WP1742.html
Set type: pathway
Association: protein-pathway associations from curated pathways
Measurement: association by literature curation

Genes (19):
ABL1, ATM, BAX, BBC3, BCL2, BID, BOK, CDKN1A, CDKN2A, GADD45A, MDM2, MYC, OTX2, PMAIP1, SUMO1, TNFSF10, TP53, TP63, TP73
